Organism: Danio rerio
Source: FishEnrichr library GO Biological Process 2018
Set type: genes annotated to a Gene Ontology biological process

Genes (17):
- mvk (mevalonate kinase)
- LOC100331467
- star (steroidogenic acute regulatory protein)
- cyp26a1 (cytochrome P450 family 26 subfamily A member 1)
- hsd17b3 (hydroxysteroid 17-beta dehydrogenase 3)
- cyp26b1 (cytochrome P450 family 26 subfamily B member 1)
- cyp51a1 (cytochrome P450 family 51 subfamily A member 1)
- hsd17b1 (hydroxysteroid 17-beta dehydrogenase 1)
- cyp26c1 (cytochrome P450 family 26 subfamily C member 1)
- cyp11a1.2 (cytochrome P450 family 11 subfamily A member 1, tandem duplicate 2)
- arv1 (ARV1 fatty acid homeostasis modulator)
- dhcr24 (24-dehydrocholesterol reductase)
- hsd3b1 (hydroxy-delta-5-steroid dehydrogenase, 3 beta- and steroid delta-isomerase 1)
- hsd3b2 (hydroxy-delta-5-steroid dehydrogenase, 3 beta- and steroid delta-isomerase 2)
- sult1st2 (sulfotransferase family 1, cytosolic sulfotransferase 2)
- srd5a1 (steroid-5-alpha-reductase, alpha polypeptide 1 (3-oxo-5 alpha-steroid delta 4-dehydrogenase alpha 1))
- fdx1b (ferredoxin 1b)

Gene list: steroid metabolic process (GO:0008202)
